# small trigeminal ganglion

Organism: Mus musculus (genes given as human orthologs)
Source: Harmonizome dataset MPO Gene-Phenotype Associations
Set type: phenotype
Association: gene-phenotype associations from phenotyping studies of knockout mice
Measurement: association by various assays depending on phenotype

reduced size of the trigeminal ganglion (Mammalian Phenotype Ontology, MP_0001093)

Genes (14):
PHOX2B, TFAP2A, NTF3, NTRK3, MYCN, DLX5, TCOF1, PHOX2A, POU4F1, MECOM, NTRK2, BDNF, EFNB2, NTRK1

Link: http://www.informatics.jax.org/searches/Phat.cgi?id=MP:0001093
